peroxisomal matrix
Saccharomyces cerevisiae S288C, Gene Ontology annotations

The volume contained within the membranes of a peroxisome; in many cells the matrix contains a crystalloid core largely composed of urate oxidase.

Identifier: GO:0005782
Synonyms: peroxisomal lumen
Parent terms: is a microbody lumen; part of peroxisome
Aspect: cellular component
Evidence codes: EXP inferred from experiment; IBA biological aspect of ancestor; IDA direct assay; IEA electronic annotation; IMP mutant phenotype

Genes annotated directly (22):
- CTA1 (catalase A): located in, IDA PMID:1986244; IEA
- DAL7 (malate synthase DAL7): is active in, IBA | located in, EXP PMID:27678487; IEA
- DCI1 (putative dodecenoyl-CoA isomerase DCI1): is active in, IBA | located in, IDA PMID:10381339
- ECI1 (dodecenoyl-CoA isomerase): is active in, IBA
- GPX1 (glutathione peroxidase GPX1): located in, IDA PMID:22659048; IEA
- HYR1 (peroxiredoxin HYR1): located in, IDA PMID:22659048; IEA
- LPX1 (triglyceride lipase): located in, IDA PMID:12135984; IEA
- MDH3 (malate dehydrogenase MDH3): located in, IDA PMID:8824293
- MLS1 (malate synthase MLS1): is active in, IBA | located in, IDA PMID:11846793; EXP PMID:27678487; IEA
- PCS60 (Pcs60p): located in, IDA PMID:8841414; IEA
- PEX39 (peroxin PEX39): located in, IEA
- PEX5 (Pex5p): is active in, IDA PMID:15283676 | located in, EXP PMID:15632140; EXP PMID:17452527; IEA
- PEX7 (Pex7p): is active in, IBA | located in, EXP PMID:7535304; EXP PMID:7957058; IEA
- PEX8 (Pex8p): located in, IEA
- PLS1 (Pls1p): located in, EXP PMID:35563734; IEA
- POT1 (acetyl-CoA C-acyltransferase): located in, IDA PMID:7754706; IDA PMID:8125978; IMP PMID:8125978
- POX1 (acyl-CoA oxidase): located in, IDA PMID:11967269
- PXP1 (putative indolepyruvate decarboxylase family protein): located in, EXP PMID:26928762; EXP PMID:27392156; IEA
- PXP2 (Pxp2p): located in, EXP PMID:27392156; IEA
- PXP3 (Pxp3p): located in, IEA
- SPS19 (2,4-dienoyl-CoA reductase (NADPH)): located in, IDA PMID:9268358
- TES1 (palmitoyl-CoA hydrolase): is active in, IBA
